defecation cycle variable length
Caenorhabditis elegans, WormBase phenotype annotations

Animals exhibit variation in the time of onset of the defecation motor program significantly greater than that observed for control animals.

Identifier: WBPhenotype:0000246
Parent terms: is a defecation cycle variant

Genes whose perturbation gives this phenotype (9):
- sod-2 (Superoxide dismutase): (allele) WBPaper00032884
- gon-14 (HAT C-terminal dimerization domain-containing protein): (RNAi) WBPaper00024213
- dpt-1 (Dipeptidyl peptidase 3): (allele) WBPaper00032884
- itr-1 (Inositol 1,4,5-trisphosphate receptor itr-1): (allele) WBPaper00031896
- cha-1 (Choline O-acetyltransferase): (allele) WB:WBVar00000405; (allele) WB:WBVar00054212; (allele) WB:WBVar00088657; 4 more
- inx-16 (Innexin-16): (RNAi) WBPaper00031001
- frh-1 (Frataxin, mitochondrial): (RNAi) WBPaper00028282
- kqt-3 (Potassium voltage-gated channel subfamily KQT member 1): (allele) WBPaper00031896
- flr-1 (amiloride-sensitive sodium channel family protein): (allele) WBPaper00031896
